protein K11-linked deubiquitination
Xenopus laevis, Gene Ontology annotations

A protein deubiquitination process in which a K11-linked ubiquitin chain, i.e. a polymer of ubiquitin formed by linkages between lysine residues at position 11 of the ubiquitin monomers, is removed from a protein.

Identifier: GO:0035871
Synonyms: protein K11-linked deubiquitinylation; protein K11-linked deubiquitylation
Parent terms: is a protein deubiquitination
Aspect: biological process
Evidence codes: ISS sequence or structural similarity

Genes annotated directly (1):
- yod1.L (YOD1 deubiquitinase L homeolog): acts upstream of or within, ISS
